Organism: Canis lupus familiaris
Source: Gene Ontology annotations
Aspect: biological process
Evidence codes: IEA electronic annotation

Genes annotated directly (3):
- CDK2 (cyclin dependent kinase 2): involved in, IEA
- ASB7 (ankyrin repeat and SOCS box containing 7): involved in, IEA
- CDK1 (cyclin dependent kinase 1): involved in, IEA

Further genes annotated to more specific terms (8):
KMT2A, DNMT3L, BAZ1A, ERI1, PHF2, DYRK1A, ERI2, TPR

GO term: regulation of heterochromatin organization
Any process that modulates the frequency, rate, extent or location of heterochromatin organization.
Identifier: GO:0120261
Parent terms: is a regulation of chromatin organization
Regulates: regulates heterochromatin organization
Child terms with annotated genes: regulation of heterochromatin formation (9); negative regulation of heterochromatin organization (6); positive regulation of heterochromatin organization (2)
